Organism: Mus musculus
Source: Mouse Genome Informatics, Mammalian Phenotype annotations of single-gene genotypes

Genes whose perturbation gives this phenotype (1):
- Avpr1a (arginine vasopressin receptor 1A): Avpr1a<tm1Gzt>/Avpr1a<tm1Gzt> PMID:16682631

Phenotype: decreased circulating atrial natriuretic factor
less than the normal concentration of the peptide hormone in the blood that regulates the water-electrolyte balance and acts as a vasodilator
Identifier: MP:0005523
Synonyms: decreased circulating ANF; reduced circulating atrial natriuretic factor
Parent terms: is a abnormal circulating atrial natriuretic factor level; is a decreased circulating hormone level
